developmental and epileptic encephalopathy 62
Saccharomyces cerevisiae S288C, Alliance of Genome Resources disease annotations

A developmental and epileptic encephalopathy characterized by onset of refractory seizures in the first weeks or months of life, severe to profound developmental delay, hypotonia, and impaired motor and cognitive development that has material basis in heterozygous mutation in the SCN3A gene on chromosome 2q24.

Identifier: DOID:0080420
Synonyms: DEE62; early infantile epileptic encephalopathy 62; EIEE62; SCN3A-RELATED NEURODEVELOPMENTAL DISORDER
Parent terms: is a early infantile epileptic encephalopathy; is a autosomal dominant disease; is a developmental and epileptic encephalopathy
Evidence codes: IEA electronic annotation

Associated genes (1):
- CCH1 (calcium channel protein CCH1): implicated via orthology, IEA based on SCN3A (Hsa)
